Organism: Mus musculus
Source: MSigDB 2026.2.Mm, Mammalian Phenotype Ontology

Members (14):
- Ank2 (ankyrin 2, brain)
- Cacna1d (calcium channel, voltage-dependent, L type, alpha 1D subunit)
- Calm1 (calmodulin 1)
- Calm2 (calmodulin 2)
- Hcn1 (hyperpolarization activated cyclic nucleotide gated potassium channel 1)
- Popdc1 (popeye domain cAMP effector 1)
- Popdc2 (popeye domain containing 2)
- Prkag2 (protein kinase, AMP-activated, gamma 2 non-catalytic subunit)
- Scn10a (sodium channel, voltage-gated, type X, alpha)
- Scn5a (sodium channel, voltage-gated, type V, alpha)
- Senp2 (SUMO/sentrin specific peptidase 2)
- Slc30a5 (solute carrier family 30 (zinc transporter), member 5)
- Sp4 (trans-acting transcription factor 4)
- Tbx3 (T-box 3)

Gene list: MP_SINUS_BRADYCARDIA
a type of decreased heart rhythm in which fewer than the normal number of impulses arise from the sinoatrial (SA) node
Exact source: MP:0010637
